# Epop (elongin BC and polycomb repressive complex 2 associated protein)

Organism: Mus musculus
Source: ChIP-Atlas target genes
Method: ChIP-seq peaks within 1 kb of the transcription start site, averaged over public experiments; at most 1,000 genes are listed

Genes ranked by mean peak score (1000):
Suz12, Elob, H2-Q9, H2-Q7, Asmt, Eapp, Rps29, Rab5b, Sfi1, Rdm1, Sp2, H2-T7, Plxnd1, Epop, G3bp1, H3c6, Tex14, Srsf7, Gtf3c6, Gm5165, H3f3b, H4f16, Fbll1, H2ac19, H2ac18,
Nabp1, Tti2, Poldip3, Abhd2, Prpsap1, Arid5a, Bmi1, Grcc10, H2bc4, H2ac6, Rgs9bp, H3c13, H2bc18, Gm13889, Klf2, Rpl7l1, Ptger3, Rpl3, Calm1, Arrdc2, Sox18, Polr2a, H4c12, Egr4, Adap2,
H4c3, Rflnb, Man1c1, H1f2, Dynlt2a2, Dynlt2a3, Atp1b2, Sowaha, C1ql1, Doc2b, Specc1, Ankrd27, Tcte3, Txnip, Ikzf3, Tsc22d1, Rasd2, Rrs1, Arl6ip1, Calr, H4c18, Wnt7a, Lrrc10b, Npr1, Npm1,
Id1, Tbx21, Pnp, Ing1, Abtb3, Cacng2, Hspa5, Sdk2, Ca7, Ermardl1, H4c4, Slc5a5, Ap1g1, Mat2a, Pcbp2, Crhr1, Slbp, Gm3500, Sez6, H2ax, Csrnp2, Ppp1r9b, Ddx43, Rtn4rl1, Fgfr3,
Prdx1, Plxna4, Fam43b, Bhlhe23, Cacna1g, Kl, H3c7, Cops4, Ermardl2, Ddit4, Mypop, Ints6, Stk32c, Hspa1b, Fstl4, Crybg1, Zfp469, Slc9a1, Lrrc73, 2810459M11Rik, Med21, Tpbgl, Foxe3, Glul, Alyref2,
Cdkn1a, Nkx2-4, Gm13285, Hnrnpab, Meioc, Ltbp2, Rhbdl3, Obscn, D430041D05Rik, Mrpl12, Irf5, Sphk2, Rpl18, Adora2a, Tubb4b, Znfx1, Dynll1, H2-L, H2-D1, H4c8, Kcnk9, Hsp90ab1, Tuba4a, Nr5a1, H2bc21,
H2ac21, H2ac20, Hspa1a, Hs3st2, H2bc9, Sec31a, Pde8a, Trim2, Ngef, Caprin2, Ermard, Rassf10, Snap91, Tmem121b, Scube1, Calm2, H2bc12, H2ac12, Hsp90aa1, Plxnc1, Abhd15, H3c2, Nptxr, Tfrc, Tox2,
Sned1, Polr3d, Fus, Mphosph9, Kcng3, Mtrfr, Foxi3, Bhlha9, Sgce, Peg10, Mafa, Bmp8a, Oxtr, Gja3, Hspa1l, Ptpro, Nptx2, Ier2, Gm13290, Gm13289, Trank1, Rps20, H3c10, Nptx1, Trim67,
Rasl10a, Rprml, H4c9, Ncbp3, Tob1, Srsf2, Mfsd11, Kcng1, Nell1, H3c15, H3c14, Smim32, Kcnk15, B4galt3, Tas2r134, Flt4, H2-Q8, H2-Q6, H4c14, Ubb, H4c11, Slc26a4, Phaf1, H2-K1, Tbc1d30,
Nufip2, Sertad1, Sin3b, Tnrc6c, Slc18a3, Ier5, Pcna, Cacna1c, Snx22, H4c1, Prr35, H60b, Cipc, C1ql2, H2-T11-ps, Rnf115, Polr3c, Srsf5, Eef1a1, H1f3, Kdm5b, Ptpru, Gadd45a, Adra2b, Plk5,
Ier5l, Gm2237, H1f4, Gm3667, Slc39a3, Mettl18, BC055324, Grm6, Map3k21, Gata5, Tlx2, Pparg, Fzd2, Sgk1, Wsb1, Fzd5, Ube2ql1, Nppc, H2bc24, H2bc23, H2ac24, H2ac23, Nwd2, Crmp1, Trim47,
Zbtb37, Eml6, Khsrp, Coro2a, Baiap2, Ankrd34b, Tra2b, Gpr25, Gm51425, Bmp6, Taf13, Tigd5, Tafa2, Gls, Eef1d, Nop14, H3c11, Grk4, Rsrp1, Myo15b, Pik3r3, Kctd12, Cdk10, Klf5, Avpr1a,
Ifrd1, Htra1, Taf1d, Pkm, Bkgd, Lox, Hnrnph1, Esrrb, Cldn7, Tmem271rt, Susd3, Kcna6, Oasl1, Shroom1, Ankrd11, H2-T13, Slc2a1, Pfdn5, Kcna7, Sema5b, H2bc6, Foxl1, Ap1b1, Ankle1, Arl4d,
Insig1, Sphk1, Trim62, Sf3b1, Tacstd2, Flnc, H2bc15, H2ac15, Ret, Flad1, Gnas, Cdc50b, Syt2, Ppp1r3d, Fam217b, Ddx5, Cep95, Sarm1, Rcl1, Nucleolin, Acly, Efcc1, Slc6a20a, Tmem135, P4ha2,
Mmp17, H3c8, Gpx1, Myrip, Cirbp, Emilin3, Prss12, Wnt9a, Wnk2, Col27a1, Kat6a, Neurod2, Cdk5r2, Fam53c, Ubc, Hexim1, C1ql4, Atp1a1, Zswim3, Or2i1, Acot8, Dcaf7, Btg2, Paxip1, Begain,
Eed, B3gat2, Nxf1, Gm10406, Vipr1, Lyzl4, Eif4a1, BC005537, Pag1, Metrnl, Chst8, Itpr1, Gtf2b, Fgf3, 2410002F23Rik, Rnaset2b, Kcnj4, Syt6, Pou3f1, Mixl1, Igfbp4, H2bc8, H2ac8, Rnaset2a, Adamts17,
Zfand5, Gm13288, Edc4, Cited2, Gpr176, Dpysl2, Kcnk12, Gtf2a1, Kmt5c, Drd5, Spns2, Cxcl12, Ccnt1, Saxo6, Foxd2, C2cd4d, Rps9, Gfpt2, Znrf4, Slc7a8, Adamts2, Ucn, Rbfox3, Nob1, H4c6,
Gnal, Phlpp1, Hcn2, Rpl5, Sfpq, Eif4g2, Cdh4, Kcnab3, Tspan9, Wnt3a, Sfrp5, Ascl2, Hs3st6, Insm2, Cdk12, Atoh8, Kctd8, Dpysl4, Gapdh, Cbfa2t3, Ank1, Etnk2, Pak6, H2bc11, H2ac11,
Dnm1, Kcnc1, Marcksl1, Efhd1, Card10, Tex19.1, Reep1, Gm3752, Tmem200b, Actb, Ryr2, Fam20c, Tmsb10, Col26a1, Cited4, Hs6st3, Appl1, H2-Q10, Ppm1e, Zc3h13, Pthlh, Pabpn1, Kcnk13, Fignl2, Hspa2,
Gm13275, Rgs7bp, Rbm46, Mapt, Sirt1, Hoxa13, Gjb2, Zbtb16, Wnt4, Dlx3, Sspn, Nefh, Arl15, Pitpnm3, Kcnq1, Elfn2, Slc12a5, Fam78b, Nfatc2, Kbtbd6, H3f3a, Cpd, Bnc1, Agap2, Clu,
Aldh1a2, Syn2, Cadm1, Samd14, Cpeb1, Ntsr2, Mcidas, Smarca5, Nfix, Eef1a2, Abtb2, Hr, Gabrd, Tmem158, Itpka, Spg11, Bmp3, Scn4b, 1110032F04Rik, Syt12, Ffar4, Ajap1, Wnt2b, Uchl5, Ro60,
Pde2a, Mesp1, 5730455P16Rik, Srp68, Nefl, Tgfbr3, Grin3a, Set, Lhfp, Cth, Camkk1, Tfap2e, Stk33, Cebpa, Ppp1r8, Pitrm1, Cgas, Apba2, Kbtbd13, 4921524J17Rik, Amd2, Amd1, Slc47a2, Fibcd1, Gng4,
Shisa8, Fth1, Adra1d, Klf10, Prmt7, Dlgap2, Cic, Amer2, Vamp1, Nfe2l3, Hoxa4, Prlhr, Ppp3cc, Vwa5b2, Spon1, Slc7a5, Lrrc38, Pabpc1, Lmo2, Glce, Cdh22, Aqp5, Zfp800, Pradc1, Ndrg4,
Cct7, Rplp0, Rpl41, Slc2a3, Gdpd5, Htr1d, Cenpt, Sp1, Slc35f3, Kcnk5, Kcnk3, Tnxb, Xrn1, Disc1, Errfi1, Tspan18, Mbtps1, Trabd2b, Dusp8, Rnf34, Rnd3, Grem1, Ywhag, H2az1, Mmp15,
Klrg2, Fgf4, Fzd9, Arg2, Rnd1, 6430548M08Rik, Npas4, Nos2, Mgll, Parp12, Slc3a2, Cyp1b1, Tra2a, Ier3, Tubgcp5, Ftl1, Cebpd, Lingo1, Slc30a3, Chmp7, Abcg4, Osbp, Fut4, Gm53057, Esyt3,
Ascl5, Utp14b, Dynlt1b, Acsl3, Rnf213, Farsa, Neurl1b, Hoxd1, H2bc13, H2ac13, Podxl2, Ebf4, Prickle2, Dlc1, Ahctf1, Adpgk, Jun, Cmc2, Cenpn, Slc25a30, Sel1l3, Gpr150, Kbtbd7, Gm266, Emilin2,
Maf, Trio, Phf10, Zfp36l1, Zar1, Itm2b, Taf5, Rab11fip3, Mrc2, Ift46, Hnrnpl, Hk2, Mroh5, Vac14, Traf5, Nkd2, Atp5f1b, Adcyap1r1, P4ha1, Insyn1, Rai1, Atg12, Ap3s1, Ramp2, Gabra5,
Sox10, Cep85, Mpp7, Ell, Pkp1, Vps35, Orc6, Kcnh1, Slc22a21, Sde2, Rasgrf1, Cpne2, H2bc7, H2ac7, Galnt17, Wnt9b, Mrpl44, Ihh, Barx2, Adora1, Ndnf, Fbn1, Impdh2, Trp73, Shisa6,
Sez6l, Oxct2b, Jade1, Fgf15, Btg1, Jpt1, Tmem229a, Tfcp2l1, Epha2, Dnajb9, Ankrd63, Taf4b, Rgmb, 4933428G20Rik, Kdm1a, Dlk1, Pde3a, Bmp8b, Nrg2, Tango6, Sub1, Rpl10a, Gm13287, Cnot8, Tpt1,
Kbtbd12, Junb, Tob2, Rpl12, Lrsam1, Prodh, Zfp996, H2bc3, Nars2, Cygb, Nell2, Jakmip3, Tcf15, Rarres1, Ltk, Tgfbr1, Ptf1a, Hax1, Nav2, Megf11, Cavin1, Gsc2, Tafa5, Klf14, Zc3h10,
Snph, Trp53rkb, Raet1e, Raet1a, Gcsh, Rasgrf2, Pfdn4, Hdgfl3, Wnt5b, Uqcrb, Ramacl, Six6, Sdc4, Cldn5, Camk2n2, Fam163a, Stac2, Ak5, Grb10, Cacna1b, Tdrd6, Hjurp, A730008H23Rik, Uchl1, St8sia6,
Prpf38a, Orc1, D930020B18Rik, Slc5a8, Ndufs3, Lpar3, Kbtbd4, Aplp2, Kcna2, Sod1, Rab3gap1, Adrb1, Sema7a, Marchf3, Hspa8, H4c17, Tbc1d7, St8sia5, Ntrk2, Lmo1, Klhl20, Swap70, Colgalt2, Fmnl1, Alx3,
Hs3st3a1, Hnrnpc, Mrpl1, Foxo6, Fam78a, Ank2, Hrh1, Cabp7, Vegfa, Nkd1, Alk, Tpi1, Fam53a, P4hb, Slc6a4, Htr6, Mknk2, Lrrk1, Kcng2, Creg2, Hspb1, Adcy5, Abca5, Bean1, Ntrk1,
Chrna4, Prok2, Fam43a, Ankrd13b, Rpl13, Por, Fa2h, Tagln2, H2bc1, H2ac1, Dusp2, Rbm34, Nes, Klhdc8a, Adamtsl3, Srsf3, Rgl1, Raly, Nrxn1, Jak1, Dusp1, Sh3bp5, Tbc1d4, H1f1, Ddx11,
Slc8a3, Rtn4r, Ephb1, Ep400, Sytl2, H2bc22, H2ac22, Tdrd7, Ppm1l, Htra3, Crabp1, Syne2, Smpd3, Trhde, Mrnip, Coch, Zbtb42, H3c3, Dop1b, Clk1, Slc1a2, Psmd5, Nkx3-1, Dlk2, Cxcr4,
Whrn, Topbp1, Sncb, Synm, Hycc1, Dcaf15, Zdhhc14, Fem1al, Dnajb3, Ube2s, Sypl2, Pdia3, Catsper2, Gucy2e, Frzb, Arid3c, Tcf24, Pdzrn3, Trim65, Sox7, Upf3a, Paqr9, Ovol1, Gm3739, Dgki,
Rassf5, Msx3, Ist1, H2ac25, Cd83, Nasp, Larp1b, Kazald1, Sgf29, Npbwr1, Adcy1, Kpna2, Hes5, Ghsr, Dusp26, Tle4, Osbpl6, Cpne7, Rnf19b, Psmb2, Plk2, Hes2, Dmrta1, Itpripl2, Fxyd7,
Tmod1, Kdr, Grm4, Sox4, Slc16a1, Arsb, Ctsl, Rpl27, Map2k2, Htr5b, Cat, Vash2, Tuba1c, Tigar, Slc24a4, Dhx9, Plcl1, Arhgap29, Akain1, Ctnnb1, Adamts18, H3c4, Olig1, Nog, Gpc5,
Gm10710, Fdft1, Fam174b, Pnma2, Med4, Cbln4, Esrrg, Cldn23, Rpl9, Nt5e, Mfsd2a, Lias, Kif26b, Cpm, Cdh13, Asph, Kdsr, Kcnk6, Crhr2, Celsr1, Klhdc4, Iffo2, Ctdsp2, Ppp1r1b, Ccn2,
Cacnb4, Btbd10, She, Peli1, Nrarp, Ecel1, Cd164, Atp8b1, Flvcr1, Arc, Rbm20, Otop1, Sidt1, Prex2, Prex1, Nsg1, Sox8, Gsg1l, Gm3411, Tbc1d1, Slc6a17, Ca10, Nop2, Napepld, H1f5
